microRNA set: negative regulation of protein kinase C signaling (GO:0090038)
Species: Homo sapiens
Database: miEAA, GO Annotations indirect mature

microRNAs (125):
- hsa-let-7a-3p
- hsa-let-7b-3p
- hsa-let-7f-1-3p
- hsa-let-7f-2-3p
- hsa-miR-106b-5p
- hsa-miR-1185-1-3p
- hsa-miR-1185-2-3p
- hsa-miR-1245a
- hsa-miR-127-5p
- hsa-miR-1273h-5p
- hsa-miR-1277-5p
- hsa-miR-1295b-3p
- hsa-miR-142-3p
- hsa-miR-149-3p
- hsa-miR-181a-5p
- hsa-miR-182-3p
- hsa-miR-1908-5p
- hsa-miR-190a-3p
- hsa-miR-208a-3p
- hsa-miR-208b-3p
- hsa-miR-21-5p
- hsa-miR-210-3p
- hsa-miR-2276-5p
- hsa-miR-297
- hsa-miR-302b-5p
- hsa-miR-302d-5p
- hsa-miR-3074-3p
- hsa-miR-30b-3p
- hsa-miR-30c-1-3p
- hsa-miR-30c-2-3p
- hsa-miR-3174
- hsa-miR-3187-3p
- hsa-miR-32-3p
- hsa-miR-324-5p
- hsa-miR-329-3p
- hsa-miR-362-3p
- hsa-miR-3663-5p
- hsa-miR-3689a-3p
- hsa-miR-3689b-3p
- hsa-miR-3689c
- hsa-miR-371a-5p
- hsa-miR-371b-5p
- hsa-miR-372-5p
- hsa-miR-373-5p
- hsa-miR-375-3p
- hsa-miR-378a-5p
- hsa-miR-3924
- hsa-miR-3941
- hsa-miR-410-3p
- hsa-miR-412-3p
- hsa-miR-4307
- hsa-miR-4433a-5p
- hsa-miR-4435
- hsa-miR-4454
- hsa-miR-4477b
- hsa-miR-4505
- hsa-miR-455-3p
- hsa-miR-4695-5p
- hsa-miR-4701-5p
- hsa-miR-4707-3p
- hsa-miR-4722-5p
- hsa-miR-4728-5p
- hsa-miR-4729
- hsa-miR-4731-5p
- hsa-miR-4753-3p
- hsa-miR-4755-3p
- hsa-miR-4768-5p
- hsa-miR-4775
- hsa-miR-4785
- hsa-miR-4787-5p
- hsa-miR-4789-5p
- hsa-miR-485-5p
- hsa-miR-486-3p
- hsa-miR-495-3p
- hsa-miR-499a-5p
- hsa-miR-5011-5p
- hsa-miR-519d-5p
- hsa-miR-548s
- hsa-miR-567
- hsa-miR-5688
- hsa-miR-5690
- hsa-miR-570-3p
- hsa-miR-5787
- hsa-miR-588
- hsa-miR-603
- hsa-miR-6083
- hsa-miR-6131
- hsa-miR-616-5p
- hsa-miR-642a-5p
- hsa-miR-6499-3p
- hsa-miR-6513-3p
- hsa-miR-6515-3p
- hsa-miR-6516-5p
- hsa-miR-663a
- hsa-miR-665
- hsa-miR-6721-5p
- hsa-miR-6754-3p
- hsa-miR-6779-5p
- hsa-miR-6780a-5p
- hsa-miR-6785-5p
- hsa-miR-6787-5p
- hsa-miR-6788-5p
- hsa-miR-6790-3p
- hsa-miR-6799-5p
- hsa-miR-6809-3p
- hsa-miR-6821-3p
- hsa-miR-6833-3p
- hsa-miR-6837-3p
- hsa-miR-6840-3p
- hsa-miR-6843-3p
- hsa-miR-6848-3p
- hsa-miR-6883-5p
- hsa-miR-6884-5p
- hsa-miR-6892-3p
- hsa-miR-6892-5p
- hsa-miR-7106-5p
- hsa-miR-766-5p
- hsa-miR-7856-5p
- hsa-miR-7977
- hsa-miR-8079
- hsa-miR-8485
- hsa-miR-877-5p
- hsa-miR-887-5p
- hsa-miR-890
- hsa-miR-98-3p
